Organism: Rattus norvegicus
Source: Rat Genome Database Pathway Ontology annotations
Evidence codes: ISO sequence orthology

Genes annotated directly: ISO from SMPDB (11):
Gclm, Ggt6, Casp7, Anpep, Gsto2, Gpx1, Gss, Gclc, Gsr, Oplah, Ggct

Pathway: glutathionuria disease pathway
An inherited condition resulting from alterations in glutathione metabolism.
Identifier: PW:0002562
Synonyms: gamma-glutamyltransferase deficiency pathway; gamma-glutamyltranspeptidase deficiency pathway
Parent terms: is a inborn error of amino acid metabolism pathway
